Gene list: Liver-L2-Vascual Central Venous Endothelial
Species: Homo sapiens
Database: Enrichr library Azimuth 2023
Set type: marker genes of a cell type
Resource: https://azimuth.hubmapconsortium.org/

Genes (9):
DNASE1L3, NTS, RSPO3, RAMP3, IFI27, LIFR, LYPD2, LXH6, SELE
